RTTTNNNYTGGM UNKNOWN
Homo sapiens, Enrichr library Genome Browser PWMs

Set type: genes with a predicted binding motif of a transcription factor near the promoter
Resource: http://hgdownload.cse.ucsc.edu/goldenPath/hg18/database/

Genes (157):
SLC11A2, MARCO, ID2, ETV1, INPP5A, TANK, PRSS35, F13A1, SLCO2A1, CALM2, NFIB, ATPAF2, DPF3, ZIC4, GID4, EYA1, CSRNP3, PAX2, GPR85, FBLN5, NOVA1, TRPS1, MSTN, SERPIND1, PCMTD2,
CCDC80, DKFZP586N0721, CALD1, SCUBE3, PTGR3, PCYT1B, PGCKA1, CBLL2, PROK2, PALM2AKAP2, ZFHX3, NDP, FOXP2, DCX, BCL11A, HPN, TSPAN6, NGF, CLEC2A, ESR1, SPAG9, BOK, MITF, ZBTB37, GORAB,
KCTD6, PITX1, ALDH1A2, REPS2, PTPRCAP, HOXA7, GCM1, NFATC1, C1orf198, HAS2, LINC03124, BMP5, USP7, FHIT, PUM2, CAB39L, NTRK2, IL23A, EGFR, RXFP4, SMIM11, CLDN14, ILRUN, GABRG2, PHEX,
LRP1, HOXC4, NFATC2, HOXD3, MIP, OGT, ZNF423, TRAT1, ZIC1, ESRP2, SLC31A2, CREB5, ODF2, CFL2, AQP5, NAV3, RBP4, ACACA, DQX1, HOXC6, PPP1R1B, FXYD5, TMEM97, HNF1A, HOXA2,
LMO4, PTMS, RPP21, MAP2K6, PAIP2, ATP1B1, METTL8, LOC388272, PTPRG, SLC6A9, DHRS3, ATP10D, AP1G2, GRIA1, BPIFB1, TGM5, CELF4, CNIH2, STX6, SWAP70, MAB21L2, NOS3, FBXO11, SLC38A3, NIPAL2,
RGS3, DDX46, BACH1, UNC13B, BPIFA1, HAPLN1, TECTA, EHMT2, ZNF654, BPIFA2, UNC50, ANKRD28, HOXA11, DMXL1, TRIM47, DMD, PTP4A1, ZIC2, FOXP1, PPP2R5E, GGA2, IMPDH2, ZNF436, RFX3, ASIC2,
PDGFRL, MCTP2, DCAF17, LOC375449, CCDC71L, RCAN1, KLF5
